GO term: aromatase activity
Species: Sus scrofa
Database: Gene Ontology annotations
Description: Catalysis of the reaction: 3 O2 + 3 reduced [NADPH--hemoprotein reductase] + testosterone = 17beta-estradiol + formate + 4 H+ + 4 H2O + 3 oxidized [NADPH--hemoprotein reductase]. Also converts androst-4-ene-3,17-dione into estrone.
Identifier: GO:0070330
Parent terms: is a oxidoreductase activity, acting on paired donors, with incorporation or reduction of molecular oxygen, reduced flavin or flavoprotein as one donor, and incorporation of one atom of oxygen
Aspect: molecular function
Evidence codes: IBA biological aspect of ancestor; IEA electronic annotation

Genes annotated directly (3):
- CYP19A1 (cytochrome P450 family 19 subfamily A member 1): enables, IEA; IBA
- CYP19A2 (cytochrome P450 19A2): enables, IEA; IBA
- LOC403333 (cytochrome P450 family 19 subfamily A member 1): enables, IEA; IBA
